Organism: Caenorhabditis elegans
Source: WormEnrichr library Human Diseases from WormBase 2018
Set type: genes linked to a human disease

Genes (13):
- ifa-1 (Intermediate filament protein A;Intermediate filament protein ifa-1)
- ifb-2 (Intermediate filament protein ifb-2)
- sod-5 (Superoxide dismutase)
- dnc-1 (Dynactin subunit 1;Dynein associated protein domain-containing protein)
- sod-1 (Superoxide dismutase)
- ifc-1 (Intermediate filament protein ifc-1)
- ifc-2 (IF rod domain-containing protein;Intermediate Filament, C;Intermediate filament protein ifc-2)
- ifb-1 (Intermediate filament protein ifb-1)
- ifa-3 (Intermediate filament protein ifa-3)
- ifd-1 (Intermediate filament protein ifd-1)
- ifd-2 (Intermediate filament protein ifd-2)
- mua-6 (Intermediate filament protein ifa-2)
- ifa-4 (Intermediate filament protein ifa-4)

Gene list: amyotrophic lateral sclerosis type 1(DOID:0060193)
